Organism: Homo sapiens
Source: DSigDB
Evidence: Therapeutic Target Database

Inhibitor (7):
- CA2 (carbonic anhydrase 2)
- CA6 (carbonic anhydrase 6)
- CA12 (carbonic anhydrase 12)
- CA4 (carbonic anhydrase 4)
- CA1 (carbonic anhydrase 1)
- CA14 (carbonic anhydrase 14)
- CA9 (carbonic anhydrase 9)

Compound: ferulic acid
